Organism: Drosophila melanogaster
Source: FlyBase gene groups

Intramolecular phosphotransferases (PHTR) (7):
Pglym87 Pgm1 Pgm2a Pgm2b Pmm2 Pglym78 nst

Pseudouridine synthases (PUS) (9):
- RluA-2 (RluA pseudouridine synthase 2)
- RluA-1 (RluA pseudouridine synthase 1)
- Pus10 (Pseudouridine synthase 10)
- Nop60B (Nucleolar protein at 60B)
- Pus1 (Pseudouridine synthase 1)
- CG3045 (uncharacterized protein)
- Pus7 (Pseudouridine synthase 7)
- CG7849 (uncharacterized protein)
- CG34140 (uncharacterized protein)

Gene group: Intramolecular transferases (INTT)
Identifier: FBgg0000805
Parent terms: subgroup of Isomerases (ISO)
Child terms with annotated genes: Intramolecular phosphotransferases (PHTR) (7); Pseudouridine synthases (PUS) (9)
